Organism: Homo sapiens
Source: DisGeNET, all sources
Class: Disease or Syndrome

Score 0.3 or more (6):
- ABO (ABO, alpha 1-3-N-acetylgalactosaminyltransferase and alpha 1-3-galactosyltransferase)
- NOS2 (nitric oxide synthase 2)
- PLA2G4A (phospholipase A2 group IVA)
- PTGS2 (prostaglandin-endoperoxide synthase 2)
- TGFB1 (transforming growth factor beta 1)
- PSCA (prostate stem cell antigen)

Score 0.1 to 0.3 (6):
ACO1, CFTR, SLC11A2, STAT3, TFRC, VEGFA

Disease: Curling Ulcer
UMLS: C0010474
